# Müller glial cell, Retina

Organism: Mus musculus
Source: CellMarker 2.0
Tissue: Retina
Condition: normal

Marker genes (6):
- Pax6 (paired box 6): experiment (PMID 30886411)
- Vsx2 (visual system homeobox 2): experiment (PMID 30886411)
- Glul (glutamate-ammonia ligase): experiment (PMID 31170999, 31625146)
- Rlbp1 (retinaldehyde binding protein 1): experiment (PMID 30886411, 31170999, 31625146)
- Slc3a2 (solute carrier family 3 (activators of dibasic and neutral amino acid transport), member 2): experiment (PMID 31170999, 31625146)
- Vim (vimentin): experiment (PMID 31170999, 31625146)

Papers: Scalable analysis of cell-type composition from single-cell transcriptomics using deep recurrent learning. Nature methods 2019 (PMID 30886411) | Reactive microglia and IL1β/IL-1R1-signaling mediate neuroprotection in excitotoxin-damaged mouse retina. Journal of neuroinflammation 2019 (PMID 31170999) | Clarin-1 expression in adult mouse and human retina highlights a role of Müller glia in Usher syndrome. The Journal of pathology 2019 (PMID 31625146)
